Organism: Rattus norvegicus
Source: miRDB v6.0
Method: targets predicted by MirTarget, scored from 50 to 100; a score above 80 is most likely real

Predicted targets, score 80 to 90 (34):
- Cnot6l (CCR4-NOT transcription complex, subunit 6-like)
- Coa3 (cytochrome C oxidase assembly factor 3)
- Selenof (selenoprotein F)
- Scn7a (sodium voltage-gated channel alpha subunit 7)
- Ccdc8 (coiled-coil domain containing 8 subunit of 3M complex)
- Hyou1 (hypoxia up-regulated 1)
- Etv1 (ETS variant transcription factor 1)
- Col9a1 (collagen type IX alpha 1 chain)
- Glb1 (galactosidase, beta 1)
- Zfp644 (zinc finger protein 644)
- Anks1b (ankyrin repeat and sterile alpha motif domain containing 1B)
- Uspl1 (ubiquitin specific peptidase like 1)
- Erbb2 (erb-b2 receptor tyrosine kinase 2)
- Kiaa0232 (KIAA0232 homolog)
- Ces1d (carboxylesterase 1D)
- Actbl2 (actin, beta-like 2)
- Krit1 (KRIT1, ankyrin repeat containing)
- Zkscan1 (zinc finger with KRAB and SCAN domains 1)
- Shroom3 (shroom family member 3)
- Rhpn2 (rhophilin, Rho GTPase binding protein 2)
- Pcmtd1 (protein-L-isoaspartate (D-aspartate) O-methyltransferase domain containing 1)
- Sec24a (SEC24 homolog A, COPII component)
- Tpbg (trophoblast glycoprotein)
- Eaf2 (ELL associated factor 2)
- Zcrb1 (zinc finger CCHC-type and RNA binding motif containing 1)
- Ccl2 (C-C motif chemokine ligand 2)
- Sox2 (SRY-box transcription factor 2)
- Kdm5a (lysine demethylase 5A)
- Tp63 (tumor protein p63)
- Chp1 (calcineurin-like EF-hand protein 1)
- Sike1 (suppressor of IKBKE 1)
- Srsf3 (serine and arginine rich splicing factor 3)
- Ubxn2b (UBX domain protein 2B)
- Acvr1b (activin A receptor type 1B)

Predicted targets, score 90 to 100 (15):
Svbp, Rexo1, Tslig2, Msl3, Cerk, Pank3, Plagl1, Nexmif, Btg3, Afdn, Rcan2, Gxylt1, Spib, Tm4sf1, Becn1

Transcript models since retired from RefSeq, score 80 or more (1):
- NM_147142

microRNA: rno-miR-292-5p
